Organism: Homo sapiens
Source: Harmonizome dataset Pathway Commons Protein-Protein Interactions
Set type: interacting protein
Association: protein-protein associations from low-throughput or high-throughput protein-protein interaction data
Measurement: association by data aggregation

Genes (182):
POLR3F PNKP UBC YWHAE PRKDC NFIX POLR3A POLR3G H1-2 CGGBP1 C19orf53 SF3A2 RFC4 HMGA1 MSH3 RFC2 SMARCA5 DDB1 WDR26 RPL17 H1-10 RPA2 CNBP CS MIOS
HNF1A POLA1 TOP1 SRP14 POLR2E SF3A3 ALYREF LYZ MACF1 XRCC6 FBL POLR2H PRIM1 YBX1 MPST SSB POLR3D PRIM2 MGME1 HNRNPAB NUP62 POLB MSH6 NFAT5 SOX9
NFIB KLF16 YBX3 POLG CIRBP RECQL PCBP2 RPS7 COPS6 FN1 NUP214 RPL23A POU2F1 SF3A1 AGGF1 RPL38 MAGED4 PARP1 TSLIG3B H1-0 PEG10 LIG3 CHM HMG20B RPS26
TRMT6 POLA2 HMGB3 RPL24 DDX19B SEH1L CTCF HNRNPDL RPS3 DECR2 UFD1 RPS15A POLR3E DDB2 RPS4Y2 XRCC5 RPA3 RTCB SUB1 RBM8A ARMC8 WDR75 RPS25 TJP1 H4C6
NUP42 POLR1C XRCC1 LIN28B COPS8 GLUD1 RPL23 NRF1 MRPS23 TFPI PABIR2 FAF1 ARID3A PRKD3 NUP188 MYCBP2 SRP9 MAP1B RFC3 RAE1 SET POLR3B SSBP1 TFAM RPL35
CRCP UHRF1 HNRNPA0 RBM39 RBM14 POLG2 RPA1 H1-5 RFC1 MPG HMGA2 NFIC ATE1 HSPA8 POLR1D RPS10 NFIA HSPA5 RFC5 PARP2 POLR3C NUP88 RBM4 CMAS PRKD2
ARID3B H2BC1 NUP98 HMGB2 NUP93 HNRNPU HSP90B1 WDR59 RPS4X SMARCAL1 RPS8 RPS23 H1-4 RTRAF DDX1 RPL31 TJP2 RPS24 FOXK1 MSH2 HNRNPD SART1 ASPH RPS6 REPIN1
NUCLEOLIN SMU1 DNAJC9 WDR24 CDC42EP4 RPS11 KIFC1

Gene set: POLR3H
polymerase (RNA) III (DNA directed) polypeptide H (22.9kD).  (NCBI Entrez Gene Database, 171568)
Link: http://www.ncbi.nlm.nih.gov/gene/171568
